Organism: Schizosaccharomyces pombe
Source: PomBase single-locus phenotype annotations

Genes whose perturbation gives this phenotype (5):
- dnm1: dnm1-G380D (amino_acid_mutation, Not assayed or wild type, Enzyme assay data) PMID:37590302
- gap1 (GTPase-activating protein Gap1): gap1-R195A,R340A (amino_acid_mutation, Not assayed or wild type, Enzyme assay data) PMID:29453312; gap1-R340A (amino_acid_mutation, Not assayed or wild type, Enzyme assay data) PMID:29453312
- rhb1: rhb1-V17G (amino_acid_mutation, Not assayed or wild type, Enzyme assay data) PMID:16262791; rhb1-S21G (amino_acid_mutation, Not assayed or wild type, Enzyme assay data) PMID:16262791
- rho1: rho1-596 (amino_acid_mutation, Not assayed or wild type, Western blot assay) PMID:23934882
- srp54 (RNA-binding signal recognition particle subunit Srp54): srp54-R194L (amino_acid_mutation, Not assayed or wild type, Enzyme assay data) PMID:7969124

Phenotype: decreased GTPase activity
A molecular function phenotype in which the observed rate of GTPase activity is decreased.
Identifier: FYPO:0001531
Synonyms: reduced GTPase activity
Parent terms: is a decreased catalytic activity; is a abnormal GTPase activity
